Therapeutic Target Database, successful target

Drugs by highest clinical status
Approved: Cetraxate (modulator); Ecallantide (inhibitor); Bortezomib (inhibitor)
Phase 2: LM-030 (inhibitor)
Patented: Benzyl amine derivative 1 (inhibitor); Benzyl amine derivative 2 (inhibitor); Heteroaryl-carboxamide derivative 11 (inhibitor); Benzoxazinone derivative 2 (inhibitor)

Class: Peptidase
Synonyms: Human kallikrein
Target: Kallikrein-related peptidase (KLK)
